CHCHD3 (coiled-coil-helix-coiled-coil-helix domain containing 3)
Homo sapiens, ChEA3 tissue library, brain

Content: genes co-expressed with the factor in samples of this tissue

Co-expressed genes (300):
RPS13, CTB-63M22.1, ZNF90, RPS2, RPL12P38, RAN, RPS6, AC006386.1, AC012005.1, LRRC75A, RPS21, TMA7, RPL11, RPL35, RP11-864N7.2, RPL14, RANBP1, NACA, RP11-621K7.1, SNRPD1, RPL36, RPS8, RP11-36C20.1, AC090498.1, BTF3,
RPL32, RPL6, AC016739.2, RP11-452G18.2, RPSA, RPL24, RPL12, RPS17, EEF1B2, RPS26, RPL10A, RPS16, SNRPF, RACK1, RPL38, RPS25, TOMM6, TYMS, TUBB4BP1, RP4-785J1.1, RPS10, AC024361.1, RP11-450H5.4, RP11-433B3.1, NAMPTP3,
AC126407.1, RPL23A, RP11-109F19.1, RARRES2P8, TRAPPC2P5, DNAJC19P3, RP13-324D24.1, KRTAP4-2, OPN1MW2, RP11-266I3.7, RP11-5P18.11, RP11-42I10.3, IGLV3-17, AC127391.3, PIEZO1P1, RP5-901A4.5, RP11-864G5.8, IGLVVI-22-1, RP11-114H7.3, AF196972.10, SNRPGP7, RP4-655L22.5, GS1-541M1.2, RP11-586D5.3, RP11-552E4.4,
TRAPPC2P8, RFPL4AP7, RP11-408E5.8, RPL7AP13, KRT18P53, IGHD2OR15-2A, IGHD2OR15-2B, AC005042.1, AC006499.9, AC008622.1, AC010518.2, AC011380.1, AC012363.1, AC016734.1, AC022210.1, AC026449.1, AC055866.1, AC063956.1, AC063956.2, AC069499.1, AC073130.2, AC098784.1, AC104581.1, AC105009.1, AL135842.1,
AL138751.1, AL158839.1, AL162426.1, AL356135.1, AP001888.1, CH17-184J24.5, CR759815.1, CR847794.1, CT476828.15, CT476828.7, CT476828.8, GU182339.12, GU182339.6, GU182343.5, GU182347.12, GU182352.6, GU182354.3, GU182354.5, GU182358.3, IGHD1-1, IGHD1-14, IGHD1-20, IGHD1-26, IGHD1-7, IGHD1OR15-1A,
IGHD1OR15-1B, IGHD2-15, IGHD2-2, IGHD2-21, IGHD2-8, IGHD3-16, IGHD3-22, IGHD3-3, IGHD3-9, IGHD4-11, IGHD4-17, IGHD4-23, IGHD4-4, IGHD4OR15-4A, IGHD4OR15-4B, IGHD5-12, IGHD5-18, IGHD5-24, IGHD5-5, IGHD5OR15-5A, IGHD5OR15-5B, IGHD6-13, IGHD6-19, IGHD6-25, IGHD6-6,
IGHD7-27, IGHVIII-22-2, MICG, NMTRS-TGA3-1, RP1-66C13.2, RP11-145M9.2, RP11-157B13.10, RP11-324E6.8, RP11-467N20.8, RP4-655C5.7, RP6-166C19.18, RP6-166C19.23, TEX28P1, TEX28P2, TRBD1, TRDD1, TRDD2, TRDD3, USP9YP24, VN1R105P, WI2-1043J20.1, XXBAC-BCX105G6.11, ZNF736P12Y, GU182353.5, GU182355.5,
IGLV3-30, IGHJ1P, GU182360.3, PHKG1P4, ELOCP12, ELOCP6, RP11-586K12.7, RP11-395E19.5, RP11-1437A8.2, PGBD4P6, IGKV2-36, REXO1L9P, AC018902.1, TSPY16P, TRBJ2-1, AL049872.1, RP11-453N3.7, RP11-744J10.2, RP11-27G13.5, RP11-434J24.3, RP11-651H2.1, MTND1P1, RP13-34L8.8, CTD-3216D2.4, AC007322.5,
RP11-564H18.1, TSPY21P, CH17-184J24.3, CH17-184J24.4, CH17-220P3.1, CH17-220P3.2, CH17-220P3.3, TSPY18P, TSPY19P, ABC8-43014700C16.1, RP5-1021I20.7, RP11-468N14.3, ELOCP35, HSFY7P, HSFY8P, RP11-56L13.6, IGHVIII-67-3, MTND2P3, RP6-166C19.17, RP6-166C19.20, RP11-726G23.10, TRAPPC2P7, CT47A10, CT47A2, CT47A3,
CT47A4, CT47A5, CT47A8, CT47A9, AC009121.1, IGLJ4, IGHVII-67-1, RP11-467N20.11, IGHV1-14, IGHV3-65, RP11-313I2.8, RP11-790L1.3, RP11-390C19.1, LCE3B, RP11-147B8.3, RP11-626K17.2, ZYXP1, RP11-373F14.1, TAF9P1, TAF9P2, RP11-474O21.2, RP11-485B17.3, IGHVIII-26-1, AC078974.2, RP1-139G21.4,
RP11-163I18.2, LL22NC03-102D1.16, RP11-429G17.2, CT47A6, RP11-432M8.4, IGKV2-4, ELOCP13, IGKV3D-31, RP11-539E17.3, AC010518.3, CT476828.1, CT476828.10, CT476828.12, CT476828.13, CT476828.14, CT476828.16, CT476828.17, CT476828.18, CT476828.19, CT476828.2, CT476828.23, CT476828.24, CT476828.25, CT476828.3, CT476828.4,
CT476828.6, CT476828.9, AC006445.1, IGHJ3P, IGHVII-65-1, PRR20FP, IGHV1-68, GS1-388B5.8, GU182338.2, ZNF970P, RP11-736K12.1, RCC2P2, AC010655.1, DEFB114, CTHRC1P1, CDY2B, RP11-378N18.1, AC003958.6, ZNF736P4Y, RP11-144A16.4, RP11-373F14.2, IGHV1OR16-2, RP11-700E23.3, RP11-726G23.6, IGHJ2P
